Set: hsa-miR-4427
Species: Homo sapiens
Database: Harmonizome dataset TargetScan Predicted Nonconserved microRNA Targets
Link: http://www.targetscan.org/cgi-bin/targetscan/vert_70/targetscan.cgi?mirg=hsa-miR-4427
Set type: microRNA
Association: target gene-microRNA associations predicted using nonconserved miRNA seed sequences
Measurement: association by computational motif search

Genes (502):
CASQ2 FPR2 METTL13 NXPH1 SNX9 ZNF160 CASP7 OLAH DENND4A NOVA1 ACAT1 ASPA MED23 CFHR1 ATAD5 CHM FRG1 SLC17A3 UBE2J2 NEUROD6 CT62 EFHC2 KDELR3 C10orf55 HPGD
MACF1 SIAH3 CDC20B COL21A1 MAGEA4 SYCP1 MAGEA5P FCHO2 EHD3 MXI1 FAM111B FHL2 CDS1 SYTL5 PNPLA8 MAGEA6 ANKRD46 CFH FLG2 TGS1 OR51E1 ENO4 LIN9 NLRP1 CBR4
PPP1R3A FNDC3B FRY CDK14 PPM1B TMEM181 PTK2 LOC100533997 BEND7 ZP4 MAGEB16 DYRK1A TAFA2 MAGEA2B SFXN1 MAGEA12 KDM5C ASPH API5 TRPC5OS QKI ERP29 CDC40 KCNJ6 ZNF678
MAGEA1 PALLD CGGBP1 MAGEA2 ZBTB2 CDC7 NOTCH2 QRSL1 GDAP2 OSGEPL1 C1QTNF9 POGLUT1 PIGB MXRA7 HUS1 ORC6 CYLC2 RNF14 C2orf69 PAX6 MMGT1 NRG1 RAP2A SPTY2D1 H2AZ2
SPEN SOCS5 AVPR1A KIF14 ATL1 SMCO4 KRTAP4-3 EPDR1 RAB6C FAM9C TOR1AIP2 STEAP3 PRR27 OXGR1 SYCP2 PEX7 GPR156 ADARB2 MAP9 TMBIM4 BCLAF3 CYSLTR2 THAP1 SNRPF MPV17L
SYNJ1 ATP9B NETO1 ENOPH1 TXLNG SANBR EFCAB13 TRIM36 SCML1 SMPDL3A TEX15 SHTN1 LAMA2 NR2F2 CIP2A TMPRSS12 GEMIN5 DPY19L2 ZPBP FGF19 PRRC2C BACH1 PCSK1 KPRP ZSWIM2
RIMOC1 COX11 TCAF1 SLC25A3 SAMD8 IGFBP3 EMC10 DAPP1 AFAP1 POLQ PPM1N RPIA SPHKAP USP18 KLHL24 RIC1 ARHGAP18 TMEM17 SLC10A7 IL17F MYO10 SLC26A4 BCKDHB PRDM5 SLC10A4
HPS1 ADAMTS9 ANLN TBC1D4 TSPAN6 ASB4 HYCC1 RNF6 GNAQ RB1CC1 KLHL31 LMBR1 SESN3 MOCS3 RNF4 PACRGL NGLY1 ATAD2 NCAPG GALNT11 CCNJ AICDA SLK FEN1 RGS18
SLC17A8 VPS13C CENPC TAB2 ZNF268 ZNF880 TSNAX IKZF2 RBBP4 SLCO1A2 TAC1 PATE4 GSKIP UBE2K QDPR TMEM60 CAVIN2 VPS26A LY75-CD302 IL22RA2 CIAO2B DTWD2 SRSF1 ZNF250 CD28
PRKAR2B TSPAN12 FOXN1 CAPN6 GRM6 CGN DDX3Y KAT2B CWC22 CD226 POC1B WDR19 CD302 DYNC2LI1 ANKRD26 UBR2 RPGR JAG2 ZNF19 RNF2 HS3ST5 TMPRSS11B MARCHF3 FRMPD4 RADX
PCDH7 HEG1 LHFPL5 RNASE11 TRPC6 CXCL13 ZNF551 NAA15 PPBP MBNL1 CALCR TMEM11 SETD4 PIK3C2A ZC3H12A MFSD8 PPM1H VMA21 ATP7A CFAP97 CCN1 NSMCE3 PCBD2 HOPX HS6ST3
TRAK1 RCCD1 RECQL5 PRUNE2 EPOR SLC38A2 TRIM34 DENND1B STAM2 CNTD1 NCAN RS1 EPGN KIAA0232 TRIM6-TRIM34 PTPRC ZNF280B SPCS3 SH3BP4 KLB AKAIN1 APPBP2 DNAJA2 UBE2D1 IRX5
DUT HEMGN NUDT12 ETV1 SMIM29 TSSK1B MIA3 NABP1 RNF32 POFUT4 OSBPL1A ZNF136 ZDHHC23 HDDC2 ICOS ZNF441 PRR23B ERCC4 UVRAG DCAF4 ATP8B2 ZNF140 ZDHHC21 TFPI MBNL2
BMP2K WHAMM TLCD4 ING1 ARHGAP5 GAD1 HSDL1 C8A IFT43 WDR33 FAM217B FUT9 PIP4K2A ZNF684 LYRM2 COL9A3 CXCL6 SLC19A2 MECOM SPTBN4 TGFBR1 LINGO2 PHKG2 SPTLC3 ABCF1
INSM2 ABCG2 KCNMB2 ST6GALNAC3 EVI2B ZNF655 RUFY2 LMO3 ZNF677 TOMM70 PRXL2C CACUL1 SPRED1 FSHB UFM1 REDIC1 TXNRD1 SPATA6L CNN3 PEAK1 PMAIP1 GUF1 PANX1 SNX24 PCDHB13
RAC1 ZNF529 NDUFAF5 TCF4 CENPK TBC1D32 RSRC2 TRMT2A NRK F11R POLA1 KCTD20 PELI1 VEZT CLPB ACSS2 CCDC117 DARS1 ANKRD1 ARHGAP29 ZSCAN31 ASB5 HOOK1 ZIC5 SEPSECS
LBR STK26 MRPL42 ZXDC ELOC MRPL35 SNRK OAT SLC35B4 ZNF71 BBS10 ZNF263 RAN MIMS1 CXCL5 TMEM14A TFAM DCLK1 GPM6A KRT12 MED21 FAM124A BMS1 HERC4 PHF2
BFAR DNAL1 MMP8 TMX1 PRKACB YIPF6 KDM4C CDC42EP3 RAB8A CP COBLL1 ENDOD1 DTD2 AQP4 PDCD4 ZBTB5 TNFSF10 ZNF780A BTAF1 ZNF518A C1orf116 SZT2 TLL1 CLLU1 RFX7
BBS4 GABRA4 ZNF23 AIFM1 APC CACNA1D GFI1 SGSM1 BBS12 RAD1 PDE4D ATE1 ZNF407 TMX2 PTGIS SPIN4 HLTF DUSP16 LHFPL3 ALX1 KRTAP24-1 TIAL1 AMD1 TM2D2 TMEM218
USP48 TRIM13 DNAJA3 IGF1 SYNJ2 AMBN DGKE RAB27B AASS PAH PPM1D PAQR5 B4GALT6 CEP20 EAF2 TENT5D AURKA TMEFF1 ELAC1 GRHL3 MSANTD3-TMEFF1 GOLGA4 EIF2S1 CER1 GNG4
RSKR MSI1
